# thick epidermis stratum granulosum

Organism: Mus musculus
Source: Mouse Genome Informatics, Mammalian Phenotype annotations of single-gene genotypes

increased thickness of the layer of flattened cells containing basophilic granules of keratohyalin and lying just above the stratum spinosum (spiny layer) of the epidermis

Genes whose perturbation gives this phenotype (6):
- Krt2 (keratin 2): Krt2<tm1a(KOMP)Wtsi>/Krt2<tm1a(KOMP)Wtsi> PMID:24751727
- Noa (Naruto Otsuka atrichia): Noa/Noa<+>
- Abca12 (ATP-binding cassette, sub-family A member 12): Abca12<el12>/Abca12<el12> PMID:18802465; Abca12<smsk>/Abca12<smsk> PMID:27551807
- Sgpp1 (sphingosine-1-phosphate phosphatase 1): Sgpp1<tm1(KOMP)Vlcg>/Sgpp1<tm1(KOMP)Vlcg> PMID:23637227
- exf (exfoliative): exf/exf PMID:131843
- Slc30a4 (solute carrier family 30 (zinc transporter), member 4): Slc30a4<lm>/Slc30a4<lm> PMID:619449

Further genes annotated to more specific terms (7):
- Ahr (aryl-hydrocarbon receptor)
- Krt10 (keratin 10)
- Ctsl (cathepsin L)
- Gsdma3 (gasdermin A3)
- Mpzl3 (myelin protein zero-like 3)
- Hr (Hr, lysine demethylase and nuclear receptor corepressor)
- Ttc7 (tetratricopeptide repeat domain 7)

Identifier: MP:0009599
Synonyms: thick epidermal granular layer; thick granular layer; thick stratum granulosum
Parent terms: is a abnormal epidermis stratum granulosum morphology
Child terms with annotated genes: hypergranulosis (8)
